Organism: Homo sapiens
Source: Enrichr library PhenGenI Association 2021
Set type: genes mapped to variants associated with a trait
Resource: https://www.ncbi.nlm.nih.gov/gap/phegeni

Genes (48):
- ADPRH (ADP-ribosylarginine hydrolase)
- ATP8B1 (ATPase phospholipid transporting 8B1)
- ATXN2 (ataxin 2)
- BACH2 (BACH transcriptional regulator 2)
- BTNL2 (butyrophilin like 2)
- C1QTNF6 (C1q and TNF related 6)
- CASP7 (caspase 7)
- CDH23 (cadherin related 23)
- CLNK (cytokine dependent hematopoietic cell linker)
- CSRP2P1 (CSRP2 pseudogene 1)
- DDX6 (DEAD-box helicase 6)
- FANCA (FA complementation group A)
- FAP (fibroblast activation protein alpha)
- FGFR3P2 (fibroblast growth factor receptor 3 pseudogene 2)
- GZMB (granzyme B)
- HCG23 (HLA complex group 23)
- HCG9 (HLA complex group 9)
- HERC2 (HECT and RLD domain containing E3 ubiquitin protein ligase 2)
- HLA-B (major histocompatibility complex, class I, B)
- HNRNPA1P2 (heterogeneous nuclear ribonucleoprotein A1 pseudogene 2)
- HUNK (hormonally up-regulated Neu-associated kinase)
- IFIH1 (interferon induced with helicase C domain 1)
- IKZF4 (IKAROS family zinc finger 4)
- IL2RA (interleukin 2 receptor subunit alpha)
- KCNK12 (potassium two pore domain channel subfamily K member 12)
- LINC00159 (long independently transcribed non-coding RNA 159)
- LOC101929163
- LPP (LIM domain containing preferred translocation partner in lipoma)
- PTPN22 (protein tyrosine phosphatase non-receptor type 22)
- RERE (arginine-glutamic acid dipeptide repeats)
- RNASET2 (ribonuclease T2)
- RNPS1P1 (RNA binding protein with serine rich domain 1 pseudogene 1)
- RPGRIP1L (RPGRIP1 like)
- RPL18AP6 (ribosomal protein L18a pseudogene 6)
- SESN3 (sestrin 3)
- SETP16 (SET pseudogene 16)
- SLC1A2 (solute carrier family 1 member 2)
- SLC29A3 (solute carrier family 29 member 3)
- SLC44A4 (solute carrier family 44 member 4)
- SMOC2 (SPARC related modular calcium binding 2)
- TEF (TEF transcription factor, PAR bZIP family member)
- TG (thyroglobulin)
- TICAM1 (TIR domain containing adaptor molecule 1)
- TYR (tyrosinase)
- UBASH3A (ubiquitin associated and SH3 domain containing A)
- WASF5P (WASP family member 5, pseudogene)
- ZC3H7B (zinc finger CCCH-type containing 7B)
- ZMIZ1 (zinc finger MIZ-type containing 1)

Gene set: Vitiligo
